Organism: Mus musculus
Source: miEAA, NPInter precursor

microRNAs (1):
mmu-mir-455

microRNA set: NONMMUG025759
